Structure: gnathal segment
Species: Drosophila melanogaster
Database: Alliance of Genome Resources curated wild-type expression
Description: The head segments that develop posterior to the embryonic/larval mouth.
Identifier: FBbt:00000011
Parent terms: is a head segment
Child terms with annotated genes: mandibular segment (35); maxillary segment (180); labial segment (144); embryonic gnathal segment (103); embryonic/larval corpus allatum (40); embryonic/larval corpus cardiacum (36); larval gnathal segment (63); adult gnathal segment (141); gnathal neuromere (5)
Further genes annotated only to more specific terms: 348

Genes expressed here (5):
- disco (disconnected): (embryonic stage 12, RNA in situ) PMID:1901263; (embryonic stage 15, immunohistochemistry) PMID:1901263; 7 more
- Ndg (Nidogen): (embryonic stage 12, RNA in situ) PMID:30567930; (embryonic stage 11, RNA in situ) PMID:30567930
- Btk (Bruton tyrosine kinase): (embryonic stage 12, RNA in situ) PMID:2129225
- Con (Connectin): (embryonic stage, in situ reporter) PMID:1363542
- Shark (SH2 ankyrin repeat kinase): (embryonic stage, immunohistochemistry) PMID:7892198
